# PD232368

Organism: Homo sapiens
Source: Probes & Drugs

Targets (5):
- AMPC: biochemical pActivity 4.4
- CYP2C19 (cytochrome P450 family 2 subfamily C member 19): biochemical pActivity 4.4
- CYP2C9 (cytochrome P450 family 2 subfamily C member 9): biochemical pActivity 5.0
- CYP3A4 (cytochrome P450 family 3 subfamily A member 4): biochemical pActivity 6.0
- PTPN11 (protein tyrosine phosphatase non-receptor type 11): biochemical pActivity 4.95
